GO term: integrin complex
Species: Dictyostelium discoideum
Database: Gene Ontology annotations
Description: A protein complex that is composed of one alpha subunit and one beta subunit, both of which are members of the integrin superfamily of cell adhesion receptors; the complex spans the plasma membrane and binds to extracellular matrix ligands, cell-surface ligands, and soluble ligands.
Identifier: GO:0008305
Parent terms: is a protein complex involved in cell adhesion; is a plasma membrane signaling receptor complex
Aspect: cellular component
Evidence codes: IEA electronic annotation

Genes annotated directly (1):
- pldG (glycosylphosphatidylinositol phospholipase D): part of, IEA
